MAB21L3 (Homo sapiens): relations recorded in curated interaction databases

MAB21L3 interacts with ABT1 (IntAct/BioGRID) [PMID 32296183]; AGGF1 (IntAct/BioGRID) [PMID 25416956, 31515488, 32296183]; AHCYL1 (BioGRID) [PMID 26186194]; ANKRD36B (IntAct/BioGRID) [PMID 32296183]; AP2M1 (IntAct/BioGRID) [PMID 32296183]; BEGAIN (IntAct/BioGRID) [PMID 32296183]; CT45A1 (IntAct/BioGRID) [PMID 32296183]; DVL3 (IntAct/BioGRID) [PMID 32296183]; EAF1 (IntAct/BioGRID) [PMID 32296183]; EHHADH (IntAct/BioGRID) [PMID 32296183]; EMD (IntAct/BioGRID) [PMID 25416956]; FAM9B (IntAct/BioGRID) [PMID 25416956]; FCHO1 (IntAct/BioGRID) [PMID 32296183]; GPATCH2L (IntAct/BioGRID) [PMID 32296183]; INO80E (IntAct/BioGRID) [PMID 32296183]; KRTAP10-9 (IntAct/BioGRID) [PMID 25416956]; KXD1 (IntAct/BioGRID) [PMID 32296183]; LBX1 (IntAct/BioGRID) [PMID 32296183]; LENG1 (IntAct/BioGRID) [PMID 32296183]; LZTS2 (IntAct/BioGRID) [PMID 25416956, 32296183]; MED4 (IntAct/BioGRID) [PMID 25416956]; NTAQ1 (IntAct/BioGRID) [PMID 32296183]; PHC2 (IntAct/BioGRID) [PMID 25416956]; SPG21 (IntAct/BioGRID) [PMID 32296183]; SPRED1 (IntAct/BioGRID) [PMID 32296183].
MAB21L3 interacts with STAC3 (IntAct/BioGRID) [PMID 25416956, 31515488, 32296183]; STK19 (IntAct/BioGRID) [PMID 32296183]; TUBA8 (BioGRID) [PMID 32296183]; ZCCHC10 (IntAct/BioGRID) [PMID 32296183]; ZNF165 (IntAct/BioGRID) [PMID 32296183].